outflow tract septum morphogenesis
Homo sapiens, Gene Ontology annotations

The process in which the anatomical structures of the outflow tract septum are generated and organized. The outflow tract septum is a partition in the outflow tract.

Identifier: GO:0003148
Parent terms: is a cardiac septum morphogenesis; part of outflow tract morphogenesis
Aspect: biological process
Evidence codes: IEA electronic annotation; IMP mutant phenotype; ISS sequence or structural similarity

Genes annotated directly (9):
- FGFR2 (fibroblast growth factor receptor 2): involved in, ISS
- GATA6 (GATA binding protein 6): involved in, IMP PMID:19666519
- NKX2-5 (NK2 homeobox 5): involved in, IMP PMID:20807224
- NRP1 (neuropilin 1): involved in, ISS (occurs in outflow tract endothelium); IEA
- ROBO1 (roundabout guidance receptor 1): involved in, ISS (part of aorta development)
- ROBO2 (roundabout guidance receptor 2): involved in, ISS (part of aorta development)
- TBX1 (T-box transcription factor 1): involved in, ISS
- TBX20 (T-box transcription factor 20): involved in, IMP PMID:18275040; IMP PMID:18834961; IEA
- ZFPM2 (zinc finger protein, FOG family member 2): involved in, IMP PMID:20807224

Genes annotated directly: involved in, ISS; IEA (14):
ISL1, SEMA3C, TBX2, SMAD4, NRP2, TGFB2, ENG, SMAD6, BMPR1A, PARVA, LRP2, FGF8, BMP4, TGFBR2

Shown not to apply (2):
- ACVR1 (activin A receptor type 1): involved in, ISS
- BMPR2 (bone morphogenetic protein receptor type 2): involved in, ISS
